Organism: Homo sapiens
Source: DIANA-TarBase v9

Targets supported by HITS-CLIP (853):
TTN, MRFAP1, ARHGAP21, MRPS30, FBXW5, SKI, SLMAP, LRRC8A, XPOT, KMT2D, MAP2, PHLPP1, HOOK3, RASSF3, ATP6AP2, ITCH, PTPN1, DST, CAMSAP1, MAEL, NBAS, PATZ1, ENSG00000260836, APH1A, SERPINE1,
GPR37L1, VPS54, ELF1, LOC128125822, NRXN2, ASIC2, MRTFB, MAP2K4, NOL9, WDR45B, EEA1, PDPR, VKORC1L1, DNAJB2, RECQL, PDE8B, ZBTB44, FBRSL1, EMSY, ITGA1, CD44, PDE4B, PNRC1, PPP2R1A, PPP1R16B,
KMT2B, ABCB7, RPS6KA3, MARF1, PCDHGB3, EMC2, CYBB, NEDD4L, DNAJC10, SEC24B, ZC3H13, LMO4, TSC2, ABCA2, ZNF365, CSRNP3, GOLGA4, ANKS1B, PDPK1, BMPR2, AP3B1, PPP2R2A, COG5, ENSG00000273217, HBP1,
ZFTA, ADNP, DCAF8, CTDSPL2, FANCI, CCNK, LTBP3, HEATR1, RARB, QSER1, RRM1, EIF5, SLC23A2, SSH2, SYNJ1, LRRTM2, SETD5, CNDP1, EWSR1, PCDHGA7, STK39, IL33R, ABCA5, PPP4R3B, DLGAP4,
FTO, CLPTM1, RAB6A, FNBP1L, PCDHGA10, CAND2, HTR1F, CHD8, PCDHGA8, AK5, CPEB2, SNX12, ZBTB10, VPS33B, ENSG00000287694, KIAA1549L, RBBP6, PDCD10, VPS26B, ELF2, PTPN9, HACE1, SMAD6, PI4KB, NSG1,
RBM14-RBM4, KPNB1, MYL12A, RBFOX3, CRY1, ACTG1, ABI3BP, CTCF, RB1CC1, CDH10, DHX40, DMXL2, TRIP12, TSPYL5, ARHGDIB, ENC1, MAT2B, GTF2H5, DPYD, KAT6A, TRAK2, TUBB, ARHGAP35, ST7L, ENSG00000288698,
CLOCK, CTR9, ADCY2, MTUS1, FAM91A1, CCAR2, MTDH, FNDC3B, NOL11, HERC1, PLPPR5, OSBPL11, GSR, SP110, DNAJC6, CCDC92, SEL1L3, PCNP, SPRYD3, IRF2BP2, WIPF1, QKI, ATM, ACVR2B, SEC22A,
RAD51C, ENSG00000256349, MTHFD2, TENT4B, FEM1C, BAZ2B, DSTYK, CRYM, CHPT1, LMTK3, CSMD3, FASTKD1, TMEM62, PLPPR4, AFF2, SLC6A11, SLC49A4, FAM219A, EFTUD2, VPS41, PLEKHB2, PCDHGA9, PGPEP1, SEC23IP, NCOA1,
LRRFIP2, TRHDE, ZFYVE1, BRPF3, EFR3B, GAPVD1, ADAMTS1, SIPA1L2, H4C1, KALRN, SPATS2, USP54, GPR158, GPI, BMERB1, OSBP, H4C4, ITSN1, MLEC, SCAF11, TRAPPC9, TNKS2, NDRG3, NSD1, ABCC5,
PPP3CA, SLCO4A1, AKAP9, SDC3, TSHZ2, PACSIN1, FBXO3, PAPOLG, AGGF1, ATE1, RALYL, HIPK3, TAGLN3, TRPC4AP, LRRC49, OLFM3, LUZP1, CBX6, SNRNP200, PRRC2C, GARNL3, RARS1, F2R, GLCE, PCDHGB6,
EPC2, EFNA5, MAN1A2, TBC1D15, COPS2, AFF4, NAV2, KLHDC3, EML5, RBFOX2, XIAP, VANGL2, TBX3, GPR137C, VIRMA, ATP6V0A2, SMARCD3, SNX27, NRCAM, P2RX5-TAX1BP3, SAP18, EPS8, DLG5, WDR89, KDELR3,
STAG1, CDH6, NACAD, CELF1, BDH2, CLINT1, ZYX, CDH2, NEK9, RNF168, SYNE1, MON2, HSPA4, RNF216, SRSF5, PLXNA4, KCTD6, RBFOX1, CTTNBP2NL, LIMCH1, CPEB4, DHX9, TRRAP, PITPNM3, PCDHGB1,
CDK17, SLC39A9, ACACA, GABRB1, YAE1, SLC15A4, CNOT6L, PARP2, SEH1L, ZC3H12C, FARS2, HNRNPUL2, DMD, UBR5, DMXL1, GNAO1, HNRNPL, CTSF, ATRX, GOLGB1, JAM2, NBR1, BLTP2, SOCS5, CADPS,
ENPP4, ADGRF5, CHIC1, KCNA4, TCF25, PCDHGA4, AUTS2, KTN1, E2F3, DBNDD2, ATP2C1, MTMR4, CSDE1, CCDC61, ENSG00000269307, MATR3, TBC1D1, SLC35E1, WDR43, MEF2A, PLAGL1, WDR75, ANK2, ADGRG1, PRICKLE2,
NYAP2, ENSG00000284946, SREBF2, BCAS2, MAZ, PTK2, GRIK3, COPA, DYRK1A, SET, OPA1, RAB7A, COX5A, SYS1-DBNDD2, FILIP1, FAT1, PDCD6IP, SCAI, ZFP36L1, AFTPH, CDH18, PI4KA, ENSG00000287908, MARCHF4, BLTP1,
USP46, RYBP, BBS1, AQP4, NCKAP1, CACNA1B, AGAP1, PNPT1, DOCK7, MICAL3, ENSG00000285000, SLC40A1, FAM169A, CNOT1, TYRO3, BSN, PTP4A1, CLCN4, DCAF1, PUM1, EPB41L2, CAMSAP2, PCM1, B3GNT2, CALCOCO1,
PTPRZ1, MAML2, TBL3, PCDHGB4, KLHL7, PDK4, TOX4, RBPJ, TUT1, AGO4, LRRN3, AMOT, YWHAB, PTPRM, HIPK1, SART1, BIRC6, BTAF1, KLHL2, AMIGO1, PSMD11, PCDHAC2, C2CD5, TGFB2, RNF2,
SCAMP1, MYT1L, TOX, SLC38A1, RALGAPB, PCDHGC3, SNX33, ROBO2, DENND5A, ACAT2, PGAP6, BABAM1, ETV5, NHS, ARMCX2, SLC20A1, EIF4ENIF1, CYYR1, NRIP1, CDS2, SESTD1, NWD2, FBXO30, NLGN1, RBBP5,
RAPGEF6, TOP2A, NUCKS1, TRIO, PHF2, ENSG00000290315, GNB1, TAFA1, PTPRF, DCTN1, ACAT1, NUP155, NHLRC2, PRPF19, FOXN3, KATNB1, THRAP3, FOXJ2, CSMD1, ARL8B, CLSTN3, PEX14, CCNH, CKAP5, PCDH9,
DDX21, CAND1, DVL2, HLF, GOSR1, TEAD1, ASAP1, LARP4, PACRGL, CELSR2, FNDC3A, YIPF4, NFAT5, SSBP1, ROCK2, VCAN, ZNF207, KREMEN1, NR2E1, EIF4H, RIF1, MAPK9, RAB3C, PRUNE2, SEC31A,
FZD3, SLC10A4, PAFAH1B1, SAP130, CD83, PAIP1, MAT2A, PALLD, UBR3, RYR2, ARFGEF3, CNOT6, POU2F1, EPB41, SACM1L, NSD3, USP32, QRICH1, SYNPO2, UHMK1, FAT3, SMARCA5, PALM2AKAP2, RPS16, ADIPOR2,
NDFIP2, DLGAP1, ATP2B1, PSMD14, RUSC2, SPTBN1, ACAP2, LUC7L2, PTPRJ, SYT14, CAPRIN2, HNRNPM, BRAP, USP53, WDR47, ATF1, MFHAS1, CLSTN1, CHEK1, ANKRD26, HNRNPA0, ELP2, MBNL1, CCT4, PCDHGA12,
NLK, COL12A1, SEMA6A, THAP9, CPT1A, KMT2A, HMGCS1, CCNA2, CC2D1B, ETV1, VPS13D, CSNK1G1, THAP12, RASGRP3, FAM168B, CARM1, TRIM33, LRPPRC, BPNT2, DNAJC16, GPR107, DYNC1H1, PNISR, CPEB1, RAP1GAP,
PCDHGB2, CANT1, CBX1, PPP2R5E, NFIA, CCT3, ATP1A2, ZNF148, ANKRD52, ZNF436, FBXO28, HELZ, TNPO1, SH3KBP1, CREBBP, PNMA8A, GPRIN1, FMC1-LUC7L2, UBAP2L, CCSER1, NFS1, CEP89, CSTF3, GOT2, ACVR2A,
A2M, TENM3, VWA7, ATF2, RSRC1, SLC30A3, GLCCI1, MAP4K4, GOLGA5, DAG1, FLRT3, SORBS2, IFT27, RASGRP1, TP53, PCDHGC5, ENSG00000258465, FRY, VEZF1, CLASP1, ZBTB20, IPO7, ARHGEF25, CNTNAP5, HSD17B10,
GFM1, CASC3, TMEM132E, FEZ1, PCDHGB7, CCT8, AKIRIN2, JAZF1, OTULIN, ARID4B, SLTM, DNM1L, SCPEP1, SENP6, UBQLN1, DYNC1LI2, GRK3, SYNGR1, FNBP1, PCDHGC4, BAZ2A, POLL, HSPG2, LRRC8D, C2CD2,
ZFYVE9, ATRNL1, DOP1A, SBF2, YAF2, EIF2B3, CEP192, NUMB, NIPA1, PTCHD1, PHIP, LRRN1, PCDHGA1, GADD45A, MRPL38, DERA, TRERF1, SLC25A5, TMBIM1, LRRK2, PACSIN2, FDFT1, ERBIN, PCDHGA11, ERGIC1,
RAPGEF2, CCDC186, CPSF2, TAX1BP3, YWHAZ, YOD1, SLC9A6, JAK1, TPP2, FGFR2, CRTC1, CBX5, SORL1, AMMECR1L, ARFGAP3, PTPN13, BRD10, ATP2B3, ANKH, NPC1, ATXN2, KBTBD4, PCDHGA6, MYC, RPL35A,
NF1, NSF, SEC61A1, DYNC1I1, ARPP19, SLC6A7, ABCC8, SESN1, UBN1, ZXDB, HDAC4, ENSG00000276418, PCF11, INTS5, SURF4, EPS15, SLC41A3, NOVA1, CNDP2, VEGFA, SP1, SLC8A3, UGP2, RAN, ENSG00000100101,
CLASP2, SBNO1, UBR2, PPID, DNM1, TM2D1, ZNF407, COPG1, KCNMB2, PCDHGB5, CHRDL1, HOMEZ, ENSG00000285837, PIGN, GPR12, CPSF6, PLEKHA1, ASAP2, ELAVL3, RPS3, USP5, MAOB, ROS1, CIPC, RC3H1,
AP2M1, ZMYM2, VWF, GBP4, ZNF804A, LAMA4, UNC13C, ACADVL, PCDHGA5, FBN2, SUPT7L, MBD2, UBXN7, AP4S1, TFDP2, NFATC3, MAPK4, ZCCHC14, CNIH1, CHMP5, DPYSL2, MED7, ARID5B, MYL12B, OSBPL9,
CPD, STT3B, KIF5A, PJA2, PNPLA6, BPTF, ERRFI1, HECTD4, ZFR, EPS15L1, PTPRO, SMARCC1, ENSG00000275163, RIMOC1, SIPA1L1, CMIP, VWC2L, PCDHGA3, CSE1L, DENND5B, ZNF292, PNN, SPTAN1, SGO1, ALKBH2,
CAVIN2, FNBP4, PCDH7, SRGAP2, SLAIN1, OAZ1, CEP78, PDS5B, DDX3X, HUWE1, KMT2C, FN1, TIAL1, CHD9, AMPH, SLC35A5, NR6A1, BRIX1, CNKSR2, ULBP1, PPP5C, PCDHGA2, VPS39, CNTNAP4, RAB3GAP2,
HARS1, MSI2, APP, SNRPD2, GORASP2, RUSF1, IGSF9B, PCLO, PAN3, PARD6A, IER3IP1, NFYB, PGRMC1, STAT4, TUG1, GPAT3, KAT6B, CHL1, TDRD7, GATC, POLR2I, SSBP2, DYNC1LI1, THBS1, RANBP2,
TMEM184B, SNU13, CCT5

Targets supported by HITS-CLIP, PAR-CLIP (11):
- PRPF8 (pre-mRNA processing factor 8)
- TOPBP1 (DNA topoisomerase II binding protein 1)
- CTC1 (CST telomere replication complex component 1)
- EPHB6 (EPH receptor B6)
- TNRC6C (trinucleotide repeat containing adaptor 6C)
- HSP90AA1 (heat shock protein 90 alpha family class A member 1)
- SUZ12 (SUZ12 polycomb repressive complex 2 subunit)
- FSTL1 (follistatin like 1)
- RAB21 (RAB21, member RAS oncogene family)
- MAP1B (microtubule associated protein 1B)
- PRKAA2 (protein kinase AMP-activated catalytic subunit alpha 2)

Targets supported by Luciferase Reporter Assay (3):
- EDN1 (endothelin 1)
- MAGI2 (membrane associated guanylate kinase, WW and PDZ domain containing 2)
- ERBB2 (erb-b2 receptor tyrosine kinase 2)

Targets supported by PAR-CLIP (54):
- AGO1 (argonaute RISC component 1)
- ARF6 (ARF GTPase 6)
- ARFGEF1 (ARF guanine nucleotide exchange factor 1)
- ATP6V0B (ATPase H+ transporting V0 subunit b)
- BAG2 (BAG cochaperone 2)
- BRD2 (bromodomain containing 2)
- CEMIP2 (cell migration inducing hyaluronidase 2)
- CLDND1 (claudin domain containing 1)
- CNIH4 (cornichon family member 4)
- COPZ1 (coat protein complex I subunit zeta 1)
- COX5B (cytochrome c oxidase subunit 5B)
- DDX23 (DEAD-box helicase 23)
- DDX6 (DEAD-box helicase 6)
- DYRK2 (dual specificity tyrosine phosphorylation regulated kinase 2)
- EID2 (EP300 interacting inhibitor of differentiation 2)
- EMILIN2 (elastin microfibril interfacer 2)
- ETS2 (ETS proto-oncogene 2, transcription factor)
- FUS (FUS DNA/RNA binding protein)
- H2AC21 (H2A clustered histone 21)
- H2AX (H2A.X variant histone)
- H4C14 (H4 clustered histone 14)
- HMCN1 (hemicentin 1)
- HOXC4 (homeobox C4)
- ITM2B (integral membrane protein 2B)
- KIF24 (kinesin family member 24)
- LNPEP (leucyl and cystinyl aminopeptidase)
- LSM11 (LSM11, U7 small nuclear RNA associated)
- MAP7 (microtubule associated protein 7)
- NRP1 (neuropilin 1)
- NUP50 (nucleoporin 50)
- OGT (O-linked N-acetylglucosamine (GlcNAc) transferase)
- PAIP2B (poly(A) binding protein interacting protein 2B)
- PARD6B (par-6 family cell polarity regulator beta)
- PEDS1-UBE2V1 (PEDS1-UBE2V1 readthrough)
- PHF6 (PHD finger protein 6)
- PLAG1 (PLAG1 zinc finger)
- POLR2E (RNA polymerase II, I and III subunit E)
- RAF1 (Raf-1 proto-oncogene, serine/threonine kinase)
- RPIA (ribose 5-phosphate isomerase A)
- RTCA (RNA 3'-terminal phosphate cyclase)
- SF3B1 (splicing factor 3b subunit 1)
- SHOC2 (SHOC2 leucine rich repeat scaffold protein)
- SMC1A (structural maintenance of chromosomes 1A)
- SMG8 (SMG8 nonsense mediated mRNA decay factor)
- SMIM33 (small integral membrane protein 33)
- SNX2 (sorting nexin 2)
- SPNS3 (SPNS lysolipid transporter 3, sphingosine-1-phosphate (putative))
- SRSF6 (serine and arginine rich splicing factor 6)
- TAOK1 (TAO kinase 1)
- YTHDF1 (YTH N6-methyladenosine RNA binding protein F1)
- ZDBF2 (zinc finger DBF-type containing 2)
- ZNF180 (zinc finger protein 180)
- ZNF703 (zinc finger protein 703)
- ZNF800 (zinc finger protein 800)

microRNA: hsa-miR-134-5p
